Organism: Homo sapiens
Source: Human Reference Atlas ASCT+B tables
Organ: urethra male
References: DOI: 10.1002/path.5751

Gene markers (3):
RGS13, SH2D6, TRPM5

Cell type: tuft epithelia, urethra male
Located in: prostatic urethra
